microtubule end
Homo sapiens, miEAA, miRPathDB GO Cellular component mature

microRNAs (2):
hsa-miR-1303 hsa-miR-637
